Compound: Pyrrolidin-3-yl-acetic acid
Species: Homo sapiens
Database: Probes & Drugs

Targets (19):
- GABRD (gamma-aminobutyric acid type A receptor subunit delta): biochemical pActivity 6.59
- SLC6A1 (solute carrier family 6 member 1): cellular pActivity 5.39
- GABBR1 (gamma-aminobutyric acid type B receptor subunit 1): biochemical pActivity 4.85
- GABRA5 (gamma-aminobutyric acid type A receptor subunit alpha5): biochemical pActivity 6.59
- GABRA4 (gamma-aminobutyric acid type A receptor subunit alpha4): biochemical pActivity 6.59
- GABRA6 (gamma-aminobutyric acid type A receptor subunit alpha6): biochemical pActivity 6.59
- GABRA1 (gamma-aminobutyric acid type A receptor subunit alpha1): biochemical pActivity 6.59
- GABRB2 (gamma-aminobutyric acid type A receptor subunit beta2): biochemical pActivity 6.59
- GABRG2 (gamma-aminobutyric acid type A receptor subunit gamma2): biochemical pActivity 6.59
- GABRB3 (gamma-aminobutyric acid type A receptor subunit beta3): biochemical pActivity 6.59
- GABRG3 (gamma-aminobutyric acid type A receptor subunit gamma3): biochemical pActivity 6.59
- GABRQ (gamma-aminobutyric acid type A receptor subunit theta): biochemical pActivity 6.59
- GABRA2 (gamma-aminobutyric acid type A receptor subunit alpha2): biochemical pActivity 6.59
- GABBR2 (gamma-aminobutyric acid type B receptor subunit 2): biochemical pActivity 4.85
- GABRE (gamma-aminobutyric acid type A receptor subunit epsilon): biochemical pActivity 6.59
- GABRB1 (gamma-aminobutyric acid type A receptor subunit beta1): biochemical pActivity 6.59
- GABRP (gamma-aminobutyric acid type A receptor subunit pi): biochemical pActivity 6.59
- GABRG1 (gamma-aminobutyric acid type A receptor subunit gamma1): biochemical pActivity 6.59
- GABRA3 (gamma-aminobutyric acid type A receptor subunit alpha3): biochemical pActivity 6.59
